negative regulation of metanephric mesenchymal cell migration
Rattus norvegicus, Gene Ontology annotations

Any process that stops, prevents or reduces the frequency, rate or extent of metanephric mesenchymal cell migration.

Identifier: GO:2000590
Parent terms: is a negative regulation of cell migration; is a negative regulation of metanephros development; is a regulation of metanephric mesenchymal cell migration
Regulates: negatively regulates metanephric mesenchymal cell migration
Aspect: biological process
Evidence codes: ISO sequence orthology

Genes annotated directly (1):
- Adipoq (adiponectin, C1Q and collagen domain containing): involved in, ISO
